Organism: Homo sapiens
Source: Enrichr library Orphanet Augmented 2021
Set type: genes associated with a disease
Resource: http://www.orphadata.org/

Genes (101):
- SLC52A2 (solute carrier family 52 member 2)
- SLC39A1 (solute carrier family 39 member 1)
- REEP6 (receptor accessory protein 6)
- IGSF23 (immunoglobulin superfamily member 23)
- TRIM47 (tripartite motif containing 47)
- CLDN23 (claudin 23)
- GALE (UDP-galactose-4-epimerase)
- SIRT6 (sirtuin 6)
- INTS5 (integrator complex subunit 5)
- RRAS (RAS related)
- CISD3 (CDGSH iron sulfur domain 3)
- TMEM171 (transmembrane protein 171)
- SACK1G (scaffolding CK1 anchoring protein G)
- SLC35C1 (solute carrier family 35 member C1)
- RHOC (ras homolog family member C)
- CPTP (ceramide-1-phosphate transfer protein)
- SLC25A1 (solute carrier family 25 member 1)
- GLYCTK (glycerate kinase)
- EPS8L2 (EPS8 signaling adaptor L2)
- GLTPD2 (glycolipid transfer protein domain containing 2)
- ACP2 (acid phosphatase 2, lysosomal)
- TSPAN4 (tetraspanin 4)
- YIF1A (Yip1 interacting factor homolog A, membrane trafficking protein)
- AP1S1 (adaptor related protein complex 1 subunit sigma 1)
- COASY (Coenzyme A synthase)
- SLC16A13 (solute carrier family 16 member 13)
- ISOC2 (isochorismatase domain containing 2)
- MVB12A (multivesicular body subunit 12A)
- F12 (coagulation factor XII)
- SLC67A1-AS (SLC67A1 antisense RNA)
- MPDU1 (mannose-P-dolichol utilization defect 1)
- TMEM102 (transmembrane protein 102)
- CORO1B (coronin 1B)
- ESRRA (estrogen related receptor alpha)
- RASSF7 (Ras association domain family member 7)
- ETHE1 (ETHE1 persulfide dioxygenase)
- ANG (angiogenin)
- ZNHIT2 (zinc finger HIT-type containing 2)
- FBXL6 (F-box and leucine rich repeat protein 6)
- SERINC2 (serine incorporator 2)
- C8G (complement C8 gamma chain)
- SHBG (sex hormone binding globulin)
- POR (cytochrome p450 oxidoreductase)
- MYDGF (myeloid derived growth factor)
- P4HB (prolyl 4-hydroxylase subunit beta)
- UBTD1 (ubiquitin domain containing 1)
- ADAT3 (adenosine deaminase tRNA specific 3)
- HYAL2 (hyaluronidase 2)
- PEMT (phosphatidylethanolamine N-methyltransferase)
- SLC33A2 (solute carrier family 33 member 2)
- SLC25A10 (solute carrier family 25 member 10)
- NAGS (N-acetylglutamate synthase)
- KHK (ketohexokinase)
- COMTD1 (catechol-O-methyltransferase domain containing 1)
- ASL (argininosuccinate lyase)
- CANT1 (calcium activated nucleotidase 1)
- MGAT4B (alpha-1,3-mannosyl-glycoprotein 4-beta-N-acetylglucosaminyltransferase B)
- DOLK (dolichol kinase)
- TMEM115 (transmembrane protein 115)
- FAM174C (family with sequence similarity 174 member C)
- PLOD3 (procollagen-lysine,2-oxoglutarate 5-dioxygenase 3)
- HPS6 (HPS6 biogenesis of lysosomal organelles complex 2 subunit 3)
- NCLN (nicalin)
- GPR39 (G protein-coupled receptor 39)
- SPR (sepiapterin reductase)
- VKORC1 (vitamin K epoxide reductase complex subunit 1)
- IFRD2 (interferon related developmental regulator 2)
- EIF6 (eukaryotic translation initiation factor 6)
- EFNA4 (ephrin A4)
- UFSP1 (UFM1 specific peptidase 1)
- KIAA2013 (KIAA2013)
- PLEK2 (pleckstrin 2)
- MOGS (mannosyl-oligosaccharide glucosidase)
- TMUB1 (transmembrane and ubiquitin like domain containing 1)
- LBX2 (ladybird homeobox 2)
- LYPLA2 (lysophospholipase 2)
- TNFRSF12A (TNF receptor superfamily member 12A)
- TMED1 (transmembrane p24 trafficking protein 1)
- SHC1 (SHC adaptor protein 1)
- SLC67A1 (solute carrier family 67 member 1)
- C11orf24 (chromosome 11 open reading frame 24)
- ACY1 (aminoacylase 1)
- SLC27A4 (solute carrier family 27 member 4)
- NAGLU (N-acetyl-alpha-glucosaminidase)
- CCDC71 (coiled-coil domain containing 71)
- AGPAT2 (1-acylglycerol-3-phosphate O-acyltransferase 2)
- GMPPA (GDP-mannose pyrophosphorylase A)
- SPATA2L (spermatogenesis associated 2 like)
- PEPD (peptidase D)
- PRELID1 (PRELI domain containing 1)
- SNAPC2 (small nuclear RNA activating complex polypeptide 2)
- LMAN2 (lectin, mannose binding 2)
- PHETA1 (PH domain containing endocytic trafficking adaptor 1)
- PARS2 (prolyl-tRNA synthetase 2, mitochondrial)
- PLEKHN1 (pleckstrin homology domain containing N1)
- SLC4A2 (solute carrier family 4 member 2)
- FKBPL (FKBP prolyl isomerase like)
- GALK1 (galactokinase 1)
- FADD (Fas associated via death domain)
- OSGIN1 (oxidative stress induced growth inhibitor 1)
- PCK2 (phosphoenolpyruvate carboxykinase 2, mitochondrial)

Gene set: Hyperammonemia due to N-acetylglutamate synthase deficiency ORPHA:927
